Organism: Caenorhabditis elegans
Source: Alliance of Genome Resources curated wild-type expression

Genes expressed here (2):
- hlh-1 (Myoblast determination protein 1 homolog): (Nematoda Life Stage, immunohistochemistry) PMID:2175254; (Nematoda Life Stage, RNA in situ) PMID:7607073
- pha-1 (F-box domain-containing protein;FTH domain-containing protein): (Nematoda Life Stage, in situ reporter) PMID:7607088

Structure: Cpppaap
Embryonic cell of pedigree Cpppaap.
Identifier: WBbt:0006187
Parent terms: is a body wall muscle cell from C lineage; is a embryonic cell; is a DMR muscle
